miR-362-5p/500b-5p (seed AUCCUUG)
Homo sapiens, TargetScanHuman 8.0

Members: hsa-miR-362-5p AAUCCUUGGAACCUAGGUGUGAGU

Method: default predictions from seed matches in 3' UTRs; a lower score predicts stronger repression

Cumulative weighted context++ score -0.4 or lower (6):
- CCDC91 (coiled-coil domain containing 91)
- CCSER1 (coiled-coil serine rich protein 1)
- CENPK (centromere protein K)
- RMI1 (RecQ mediated genome instability 1)
- SUCNR1 (succinate receptor 1)
- SYS1 (SYS1 golgi trafficking protein)

Score from -0.4 to -0.2 (55):
DLL1 NRXN3 HSDL2 CCDC71L EPDR1 SERTAD4 CORO2B CHSY1 ARL4A LYRM2 SLC38A11 NPR3 KCNS2 PTPRD OLIG3 NXF1 FAM47E RLIM NOL4 SEMA3A CHIC2 SOCS2 PSMA4 FBXO3 PLP1
DENND6A ZNF688 IMPA1 ERBB4 ADCYAP1R1 PIAS2 KIF2A IL17RD CPEB4 DPP8 STRN3 ALX1 PIK3CB KCNRG PAQR8 SLC17A7 NUP35 SERAC1 SNX18 HNRNPC DNAJB1 CYP1B1 CCDC140 NKX6-1 PEG10
COX5A VAMP4 CDK5R1 LUC7L3 DAW1

Score weaker than -0.2, or not scored (125):
- ABI2 (abl interactor 2)
- ABR (ABR activator of RhoGEF and GTPase)
- ACTR3 (actin related protein 3)
- ADHFE1 (alcohol dehydrogenase iron containing 1)
- AEBP2 (AE binding protein 2)
- AJUBA (ajuba LIM protein)
- AKT3 (AKT serine/threonine kinase 3)
- ALDH6A1 (aldehyde dehydrogenase 6 family member A1)
- AP5M1 (adaptor related protein complex 5 subunit mu 1)
- ARFGEF1 (ARF guanine nucleotide exchange factor 1)
- ARHGEF12 (Rho guanine nucleotide exchange factor 12)
- ATMIN (ATM interactor)
- ATP7A (ATPase copper transporting alpha)
- ATXN1L (ataxin 1 like)
- BLTP3B (bridge-like lipid transfer protein family member 3B)
- C3orf80 (chromosome 3 open reading frame 80)
- CALCOCO1 (calcium binding and coiled-coil domain 1)
- CDIP1 (cell death inducing p53 target 1)
- CDKL2 (cyclin dependent kinase like 2)
- CEP20 (centrosomal protein 20)
- CHD1 (chromodomain helicase DNA binding protein 1)
- CHMP5 (charged multivesicular body protein 5)
- CHRM3 (cholinergic receptor muscarinic 3)
- CPLX3 (complexin 3)
- CREB1 (cAMP responsive element binding protein 1)
- CTC-432M15.3
- CUL3 (cullin 3)
- CYLD (CYLD lysine 63 deubiquitinase)
- DCUN1D1 (defective in cullin neddylation 1 domain containing 1)
- DCX (doublecortin)
- DKC1 (dyskerin pseudouridine synthase 1)
- DNAJC11 (DnaJ heat shock protein family (Hsp40) member C11)
- DOK1 (docking protein 1)
- DST (dystonin)
- DVL3 (dishevelled segment polarity protein 3)
- EIF2S2 (eukaryotic translation initiation factor 2 subunit beta)
- EIF3A (eukaryotic translation initiation factor 3 subunit A)
- EPM2AIP1 (EPM2A interacting protein 1)
- FAM20B (FAM20B glycosaminoglycan xylosylkinase)
- FAM216A (family with sequence similarity 216 member A)
- FBXO45 (F-box protein 45)
- GAN (gigaxonin)
- GPR180 (G protein-coupled receptor 180)
- GSDMB (gasdermin B)
- GSR (glutathione-disulfide reductase)
- HDX (highly divergent homeobox)
- HNRNPA3 (heterogeneous nuclear ribonucleoprotein A3)
- HSPA5 (heat shock protein family A (Hsp70) member 5)
- HUNK (hormonally up-regulated Neu-associated kinase)
- IKZF3 (IKAROS family zinc finger 3)
- IRAG1 (inositol 1,4,5-triphosphate receptor associated 1)
- KCNN3 (potassium calcium-activated channel subfamily N member 3)
- KDM5C (lysine demethylase 5C)
- KIF1C (kinesin family member 1C)
- KRT222 (keratin 222)
- LARP4B (La ribonucleoprotein 4B)
- LDLRAD1 (low density lipoprotein receptor class A domain containing 1)
- LHX4 (LIM homeobox 4)
- LIN52 (lin-52 DREAM MuvB core complex component)
- LINC01619 (long independently transcribed non-coding RNA 1619)
- LOXL3 (lysyl oxidase like 3)
- LPIN1 (lipin 1)
- LRP6 (LDL receptor related protein 6)
- M1AP (meiosis 1 associated protein)
- MED1 (mediator complex subunit 1)
- MEX3A (mex-3 RNA binding family member A)
- MICOS10 (mitochondrial contact site and cristae organizing system subunit 10)
- MLEC (malectin)
- MTHFD1L (methylenetetrahydrofolate dehydrogenase (NADP+ dependent) 1 like)
- MYLK (myosin light chain kinase)
- MYPN (myopalladin)
- NAV1 (neuron navigator 1)
- NCKAP1 (NCK associated protein 1)
- NMT1 (N-myristoyltransferase 1)
- NPEPPS (aminopeptidase puromycin sensitive)
- NYNRIN (NYN domain and retroviral integrase containing)
- OGFRL1 (opioid growth factor receptor like 1)
- P3H1 (prolyl 3-hydroxylase 1)
- PAK3 (p21 (RAC1) activated kinase 3)
- PANK3 (pantothenate kinase 3)
- PLAGL2 (PLAG1 like zinc finger 2)
- PLXNB1 (plexin B1)
- PPP1R12A (protein phosphatase 1 regulatory subunit 12A)
- PPP2CA (protein phosphatase 2 catalytic subunit alpha)
- PRELP (proline and arginine rich end leucine rich repeat protein)
- PRIM2 (DNA primase subunit 2)
- PRKCA (protein kinase C alpha)
- PROX1 (prospero homeobox 1)
- PURB (purine rich element binding protein B)
- QSOX1 (quiescin sulfhydryl oxidase 1)
- QTMAN (queuosine-tRNA mannosyltransferase)
- RAPGEF6 (Rap guanine nucleotide exchange factor 6)
- RC3H1 (ring finger and CCCH-type domains 1)
- RIMS4 (regulating synaptic membrane exocytosis 4)
- RNF11 (ring finger protein 11)
- SAMD8 (sterile alpha motif domain containing 8)
- SEMA4F (ssemaphorin 4F)
- SLC16A7 (solute carrier family 16 member 7)
- SLIT3 (slit guidance ligand 3)
- SMG1 (SMG1 nonsense mediated mRNA decay associated PI3K related kinase)
- SND1 (staphylococcal nuclease and tudor domain containing 1)
- SP9 (Sp9 transcription factor)
- SPARC (secreted protein acidic and cysteine rich)
- SPRY3 (sprouty RTK signaling antagonist 3)
- TFAM (transcription factor A, mitochondrial)
- THSD4 (thrombospondin type 1 domain containing 4)
- TLCD5 (TLC domain containing 5)
- TMEM115 (transmembrane protein 115)
- TMEM132E (transmembrane protein 132E)
- TMEM184B (transmembrane protein 184B)
- TMEM26 (transmembrane protein 26)
- TNPO3 (transportin 3)
- TRIM3 (tripartite motif containing 3)
- TRPS1 (transcriptional repressor GATA binding 1)
- TWNK (twinkle mtDNA helicase)
- UBE2E3 (ubiquitin conjugating enzyme E2 E3)
- USP15 (ubiquitin specific peptidase 15)
- VTA1 (vesicle trafficking 1)
- YTHDF3 (YTH N6-methyladenosine RNA binding protein F3)
- ZBTB10 (zinc finger and BTB domain containing 10)
- ZBTB20 (zinc finger and BTB domain containing 20)
- ZNF146 (zinc finger protein 146)
- ZNF207 (zinc finger protein 207)
- ZNF644 (zinc finger protein 644)
- ZNF831 (zinc finger protein 831)
